Lake Et al.Science.Ex7:Brain
Homo sapiens, Enrichr library CellMarker Augmented 2021

Set type: marker genes of a cell type
Resource: http://biocc.hrbmu.edu.cn/CellMarker/

Genes (100):
CNTFR CHRDL1 PCDH18 SHISA6 MEGF10 WASF3 CDR1 GALNT16 RGMA MAGI2 LARGE1 LRCH2 DAAM2 JAM3 C14orf132 CACNA1C CXCL12 ZNF536 TMEM200C OPCML GRIK3 NFASC CSRNP3 NTM FAM13C
NOVA1 GAP43 ASXL3 IGSF21 LSAMP ZNF423 EML1 TMEM132B CDO1 SLC35F1 SFRP2 MAP1B OLFM1 TUB TCEAL7 TENM4 CACNA2D1 RNF150 THY1 BRINP1 BOC UBE2QL1 NRXN1 SLC22A17 CHST8
PLP1 TRIL MMP16 ZDHHC22 PREX2 PTPRD ADCYAP1R1 SYNDIG1 LRFN5 GRID2 ASTN1 PRKG1 IGFBP5 CSMD2 DOK5 SNTG2 NLGN1 SPSB4 PDGFRA PRRX1 TMEM47 PCDH19 GFRA1 PTPN5 GRIA3
ANK2 DCLK1 FBXL7 STMN2 JAM2 AMPH EFS NEFM FAT3 LDB2 GUCY1A2 RUNX1T1 SEMA6D PTN KCNT2 PBX1 MAGEL2 PDZRN3 TMEM35A PLPPR4 CDH11 ID4 SLIT2 NAP1L3 ROBO2
